Organism: Xenopus tropicalis
Source: Alliance of Genome Resources disease annotations
Evidence codes: IEA electronic annotation

Associated genes (1):
- dnah11 (dynein axonemal heavy chain 11): implicated via orthology, IEA based on DNAH11 (Hsa), Dnah11 (Mmu)

Disease: primary ciliary dyskinesia 7
A primary ciliary dyskinesia that is characterized by autosomal recessive inheritance with chronic respiratory infections, chronic sinusitis, recurrent bronchitis, and pneumonia beginning in infancy or early childhood and has material basis in mutation in the DNAH11 gene on chromosome 7p21.
Identifier: DOID:0110605
Synonyms: CILD7; DNAH11-RELATED CONDITION; primary ciliary dyskinesia 7 with or without situs inversus
Parent terms: is a primary ciliary dyskinesia
